BBS4
Homo sapiens, miEAA, miRTarBase mature

microRNAs (5):
- hsa-miR-127-5p
- hsa-miR-376c-3p
- hsa-miR-377-3p
- hsa-miR-382-5p
- hsa-miR-432-5p
